Organism: Homo sapiens
Source: Harmonizome dataset Pathway Commons Protein-Protein Interactions
Set type: interacting protein
Association: protein-protein associations from low-throughput or high-throughput protein-protein interaction data
Measurement: association by data aggregation

Genes (219):
ACADM, ACIN1, ACTL6A, ADH5, ADNP, AGPS, AIFM1, AKAP8, AKAP8L, APPL1, ARID4A, ARID4B, ARID5B, ARR3, ATAD2, ATG2B, ATP2A3, BAG2, BAZ1B, BBX, BCL11A, BCL11B, BCLAF1, BDH1, BEND3,
BRMS1, BRMS1L, CAD, CALU, CCT3, CCT4, CDK2AP1, CDK2AP2, CDYL, CEBPZ, CHD3, CHD4, CLPB, CPT1A, CSNK2A1, CSNK2B, CTBP1, DDX20, DDX27, DICER1, DKC1, DNAJA1, DNAJA2, DNAJA3, DNAJB11,
DNAJB2, DNAJB6, DNTTIP1, DNTTIP2, EBNA1BP2, EHMT1, EHMT2, EMSY, ERLIN2, ESD, ETV5, GATAD1, GATAD2A, GATAD2B, GCFC2, GCN1, GEMIN2, GEMIN4, GSE1, H1-10, H3C2, HDAC1, HDAC11, HDAC2, HDIP1,
HEATR1, HHIP, HJURP, HMG20A, HMG20B, HSD17B12, HUWE1, IDH2, IGF2BP3, IK, IKZF1, IKZF2, ING1, ING2, IPO5, KDM1A, KDM5A, KPNA1, KPNA3, KPNA4, KPNA6, MAIP1, MBD2, MBD3, MCCC2,
MDN1, MIDEAS, MIER1, MIER2, MIER3, MLF2, MSH6, MTA1, MTA2, MTA3, MYCBP2, NARS1, NDUFA10, NOP2, NOP56, NUP133, NUP153, NUP85, NUP93, NUP98, OBI1, PAXBP1, PDCD11, PES1, PFDN2,
PFDN5, PFDN6, PHF12, PHF21A, PHIP, PML, PNN, POLR2A, POLR2B, PPAN, PPP6R1, PPP6R3, PRKDC, PRPF6, PWWP2A, RB1, RBBP4, RBBP7, RBM12B-AS1, RBM14, RBM22, RBM28, RBM34, RCN1, RCN2,
RCOR1, RCOR3, RERE, RIF1, RREB1, RRP12, RUNX1, SAP130, SAP30, SAP30L, SEC16A, SF3A1, SF3B2, SIN3A, SIN3B, SINHCAF, SLC25A42, SMC1A, SMC3, SMC4, SMN2, SNRNP70, SNW1, SON, SRRM2,
STAG1, SUDS3, SUGT1, SUMO2, SYNE2, TBL1XR1, TFIP11, THRAP3, TNRC18, TRERF1, TRMT61A, TTC27, TTF2, TXNDC5, UBR5, UTP14A, UTP18, UTP4, UTP6, VBP1, WDR33, WDR36, WDR5, WDR74, WIZ,
WRNIP1, XAB2, YBX2, YBX3, YLPM1, ZBTB2, ZFR, ZMYM2, ZMYM3, ZMYND8, ZNF217, ZNF326, ZNF512B, ZNF516, ZNF521, ZNF592, ZNF609, ZNF687, ZNF827

Set: RCOR2
REST corepressor 2.  (NCBI Entrez Gene Database, 283248)
Link: http://www.ncbi.nlm.nih.gov/gene/283248
